Phenotype: 4-5 metacarpal synostosis
Species: Homo sapiens
Database: Human Phenotype Ontology gene annotations
Identifier: HP:0005867
Synonyms: Fused 4th-5th long bones of hand; Fused 4th-5th metacarpals; Fused fourth and fifth metacarpals; Ring finger and little finger metacarpal synostosis; Synostosis of the fourth and fifth metacarpal bones
Parent terms: is a Synostosis involving the 4th metacarpal; is a Synostosis involving the 5th metacarpal

Genes with this phenotype in their diseases (4):
- EIF4A3 (eukaryotic translation initiation factor 4A3): Richieri Costa-Pereira syndrome (OMIM:268305, 6/23)
- SMOC1 (SPARC related modular calcium binding 1): microphthalmia with limb anomalies (OMIM:206920, 3/4)
- HOXD13 (homeobox D13): syndactyly type 5 (OMIM:186300, 9/11)
- FGF16 (fibroblast growth factor 16): syndactyly type 8 (OMIM:309630, 2/2)
